Organism: Homo sapiens
Source: miEAA, miRBase Seed family mature

microRNAs (1):
- hsa-miR-3116

microRNA set: GCCUGGA
